Gene set: nonspecific
Species: Homo sapiens
Database: Harmonizome dataset GeneRIF Biological Term Annotations
Set type: biological term
Association: gene-biological term associations from literature-supported statements describing functions of genes
Measurement: association by literature curation

Genes (73):
- POU2F1 (POU class 2 homeobox 1)
- ADA (adenosine deaminase)
- BCL2 (BCL2 apoptosis regulator)
- SLC5A5 (solute carrier family 5 member 5)
- HSP90AA1 (heat shock protein 90 alpha family class A member 1)
- UPF3B (UPF3B regulator of nonsense mediated mRNA decay)
- PTPN7 (protein tyrosine phosphatase non-receptor type 7)
- CXCR4 (C-X-C motif chemokine receptor 4)
- TRPV1 (transient receptor potential cation channel subfamily V member 1)
- KCNH1 (potassium voltage-gated channel subfamily H member 1)
- CYP2E1 (cytochrome P450 family 2 subfamily E member 1)
- CYP17A1 (cytochrome P450 family 17 subfamily A member 1)
- SMN1 (survival of motor neuron 1, telomeric)
- TP53 (tumor protein p53)
- MRX81 (mental retardation, X-linked 81)
- GPT (glutamic--pyruvic transaminase)
- TLR3 (toll like receptor 3)
- MMP2 (matrix metallopeptidase 2)
- CRP (C-reactive protein)
- RARA (retinoic acid receptor alpha)
- EGR1 (early growth response 1)
- GPX1 (glutathione peroxidase 1)
- TOP1 (DNA topoisomerase I)
- CXCL8 (C-X-C motif chemokine ligand 8)
- APOBEC3G (apolipoprotein B mRNA editing enzyme catalytic subunit 3G)
- XPC (XPC complex subunit, DNA damage recognition and repair factor)
- CD163 (CD163 molecule)
- BCHE (butyrylcholinesterase)
- CALCA (calcitonin related polypeptide alpha)
- SLPI (secretory leukocyte peptidase inhibitor)
- SOX2 (SRY-box transcription factor 2)
- ZAP70 (zeta chain of T cell receptor associated protein kinase 70)
- STX2 (syntaxin 2)
- FLNC (filamin C)
- KIR2DL3 (killer cell immunoglobulin like receptor, two Ig domains and long cytoplasmic tail 3)
- HTR1A (5-hydroxytryptamine receptor 1A)
- INPP5D (inositol polyphosphate-5-phosphatase D)
- KIR2DS2 (killer cell immunoglobulin like receptor, two Ig domains and short cytoplasmic tail 2)
- NEIL1 (nei like DNA glycosylase 1)
- ACSL4 (acyl-CoA synthetase long chain family member 4)
- MYT1L (myelin transcription factor 1 like)
- F2RL1 (F2R like trypsin receptor 1)
- SFTPC (surfactant protein C)
- HMOX1 (heme oxygenase 1)
- LALBA (lactalbumin alpha)
- SHH (sonic hedgehog signaling molecule)
- MYO1E (myosin IE)
- NES (nestin)
- TGFB2 (transforming growth factor beta 2)
- ARX (aristaless related homeobox)
- IL22 (interleukin 22)
- PTGS2 (prostaglandin-endoperoxide synthase 2)
- POSTN (periostin)
- RPL29 (ribosomal protein L29)
- IL1RAPL1 (interleukin 1 receptor accessory protein like 1)
- TDG (thymine DNA glycosylase)
- AGTR2 (angiotensin II receptor type 2)
- MPG (N-methylpurine DNA glycosylase)
- ALPL (alkaline phosphatase, biomineralization associated)
- NFKB1 (nuclear factor kappa B subunit 1)
- FOXF1 (forkhead box F1)
- CENPB (centromere protein B)
- PRKCB (protein kinase C beta)
- TPO (thyroid peroxidase)
- MECP2 (methyl-CpG binding protein 2)
- NF1 (neurofibromin 1)
- PRNP (prion protein (Kanno blood group))
- CXCL12 (C-X-C motif chemokine ligand 12)
- LRRK2 (leucine rich repeat kinase 2)
- PLAUR (plasminogen activator, urokinase receptor)
- CD68 (CD68 molecule)
- KRT7 (keratin 7)
- UNG (uracil DNA glycosylase)
